microRNA set: Tulp3
Species: Mus musculus
Database: miEAA, miRTarBase mature

microRNAs (10):
mmu-miR-139-5p, mmu-miR-181d-5p, mmu-miR-181c-5p, mmu-miR-377-3p, mmu-miR-5135, mmu-miR-1912-3p, mmu-miR-124-3p, mmu-miR-181a-5p, mmu-miR-181b-5p, mmu-miR-26a-5p
